Organism: Mus musculus
Source: miEAA, miRWalk GO mature

microRNAs (17):
mmu-miR-297a-5p, mmu-miR-26a-5p, mmu-miR-34b-5p, mmu-miR-24-3p, mmu-miR-19b-3p, mmu-miR-133a-3p, mmu-miR-181a-5p, mmu-miR-340-5p, mmu-let-7b-5p, mmu-miR-124-3p, mmu-miR-15a-5p, mmu-miR-223-3p, mmu-miR-136-5p, mmu-miR-425-5p, mmu-miR-1a-3p, mmu-miR-301b-3p, mmu-miR-7b-5p

microRNA set: GO0046847 filopodium assembly
